Organism: Caenorhabditis elegans
Source: WormBase anatomy annotations

Genes expressed here (1):
- dig-1 (Mesocentin): WBPaper00028377

Structure: SM1R.paa
post-embryonic cell of pedigree SM1R.paa
Identifier: WBbt:0007307
Parent terms: is a post-embryonic cell
